multimeric ribonuclease P complex
Sus scrofa, Gene Ontology annotations

A ribonuclease P complex that generally contains a single RNA molecule and several protein molecules. Examples of this complex are found in Archaeal species.

Identifier: GO:0030681
Synonyms: multimeric RNase P complex
Parent terms: is a ribonuclease P complex
Child terms with annotated genes: nucleolar ribonuclease P complex (8)
Aspect: cellular component
Evidence codes: IBA biological aspect of ancestor; IEA electronic annotation

Genes annotated directly (2):
- POP5 (POP5 homolog, ribonuclease P/MRP subunit): part of, IBA; IEA
- RPP38 (ribonuclease P/MRP subunit p38): part of, IBA; IEA

Genes annotated directly: part of, IEA (6):
- POP1 (POP1 homolog, ribonuclease P/MRP subunit)
- RPP25 (ribonuclease P and MRP subunit p25)
- POP7 (POP7 homolog, ribonuclease P/MRP subunit)
- RPP30 (ribonuclease P/MRP subunit p30)
- RPP21 (ribonuclease P/MRP subunit p21)
- POP4 (POP4 homolog, ribonuclease P/MRP subunit)
